# uridine transmembrane transport

Organism: Aspergillus nidulans FGSC A4
Source: Gene Ontology annotations
Aspect: biological process
Evidence codes: IMP mutant phenotype

The directed movement of uridine, uracil riboside, across a lipid bilayer, by means of some agent such as a transporter or pore.

Genes annotated directly (1):
- ANIA_05493 (protein cntA): acts upstream of or within, IMP PMID:19460095

Identifier: GO:0015862
Parent terms: is a pyrimidine nucleoside transport; is a pyrimidine-containing compound transmembrane transport; is a nucleoside transmembrane transport
